GO term: secretory granule lumen
Species: Xenopus tropicalis
Database: Gene Ontology annotations
Description: The volume enclosed by the membrane of a secretory granule.
Identifier: GO:0034774
Parent terms: is a cytoplasmic vesicle lumen; part of secretory granule
Child terms with annotated genes: chromaffin granule lumen (1); dense core granule lumen (2)
Aspect: cellular component
Evidence codes: IEA electronic annotation

Genes annotated directly (1):
- pcsk1 (proprotein convertase subtilisin/kexin type 1): located in, IEA

Further genes annotated to more specific terms (3):
dbh pdyn penk
